corneal dystrophy-perceptive deafness syndrome
Xenopus laevis, Alliance of Genome Resources disease annotations

A syndrome characterized by congenital corneal endothelial dystrophy and progressive, postlingual sensorineural hearing loss that has material basis in homozygous or compound heterozygous mutation in the SLC4A11 gene on chromosome 20p13.

Identifier: DOID:0111620
Synonyms: CDPD; CDPD1; congenital corneal dystrophy, progressive sensorineural deafness; Corneal Dystrophy and Perceptive Deafness; corneal dystrophy and sensorineural deafness; corneal dystrophy with progressive deafness
Parent terms: is a autosomal recessive disease; is a sensorineural hearing loss; is a syndrome; is a corneal dystrophy
Evidence codes: IEA electronic annotation

Associated genes (2):
- slc4a11.L (solute carrier family 4 member 11 L homeolog): implicated via orthology, IEA based on SLC4A11 (Hsa)
- slc4a11.S (solute carrier family 4 member 11 S homeolog): implicated via orthology, IEA based on SLC4A11 (Hsa)
